Transcription factor: GATA4 (GATA binding protein 4)
Organism: Homo sapiens
Source: ChEA3, ReMap ChIP-seq library
Content: genes near the strongest ChIP-seq peaks of the factor, merged over experiments

Putative targets (1452):
FGFR2, RN7SKP167, LINC01153, MIDN, HES1, CIRBP, TNRC18, MT-TG, MT-ND3, MT-CO3, MT-TR, MT-ND4L, MT-ATP6, MT-ATP8, MT-TK, MT-ND4, MT-CO2, MT-TD, MT-TS1, MT-CO1, MT-TY, MT-TC, MT-TN, MT-TA, MT-TW,
MT-TH, MT-TS2, MT-ND2, MT-TL2, LINC01011, NQO2, MT-TM, MT-TQ, MT-ND5, MT-TI, MT-ND1, MT-TL1, NEAT1, MT-RNR2, MT-TV, MT-ND6, IRF2BP2, MT-TE, MT-CYB, MT-RNR1, MT-TF, MT-TT, ZFP36, MT-TP, MIR4530,
ATP5F1D, CIRBP-AS1, RN7SL215P, SERPINB6, PLEKHG2, H3C4, H2AC7, H2BC7, H4C5, RNU6-702P, ABALON, MIR612, H4C4, CBARP, RNU6-450P, GATA6, BCL2L1, GATA6-AS1, FAM174C, MIR21, DLGAP1-AS2, H2BC8, AXIN2, H2AC8, LINC00184,
ID1, S100A10, MIR3193, DDIT4-AS1, TRIB3, TLCD1, DDIT4, NEK8, CCDC183, IER2, STX10, DLGAP1-AS1, SNORD4B, SNORD42A, CDC42EP4, TMEM141, SNORD4A, PARD6B, H2BC3, HEXIM1, RNF208, H3C3, SNORD42B, MED29, CYSRT1,
PAF1, H2AC4, TM4SF1, TM4SF1-AS1, RPL23A, MYH9, H3C2, EFNA1, MIR5189, ACTB, APOBEC2, RNF224, LINC01714, FOXQ1, RAB34, CBX4, MIR6787, FTL, H3C6, KLF6, ATXN1, TSPO2, XBP1, ZFP36L1, SLC34A3,
MIR5684, SDC4, ZFP36L2, HEXIM2, JUNB, SLC50A1, H4C2, RABL6, SLC16A3, LINC01126, KRT18, NDOR1, TMEM203, GPR137, RNU1-7P, RNU6-1128P, CEBPB, UNC5CL, VEGFA, FLNB, LINC01977, LINC01273, HK2, CEBPB-AS1, CCDC183-AS1,
KRT8, PPP1R14B, TPRN, BBC3, FIBP, SLC38A2, ANG, RNASE4, ZMYND8, FKBP2, CCDC85B, LYZ, PLCB3, TRIM47, BAX, FOXF2-DT, ADD3, TRAF4, H1-2, PKP2, ARHGDIA, AHSG, DPM3, CTSW, NTMT1,
ALYREF, CLDN9, ANAPC11, SLC2A1, SLC2A1-DT, MIR661, BCL3, MYC, TMBIM1, FOXC1, PROCA1, MIR3190, TONSL, EPHA2, PEDS1, PEDS1-UBE2V1, IRF2BP1, EFEMP2, CASC11, VPS28, PLCD3, UPK2, H2BC6, LIMK2, NRSN2-AS1,
BCL9L, ZFPM1, TONSL-AS1, MIR6893, HNRNPF, ZNF503, SMAD3, FOXCUT, NPB, FOS, ARHGEF28, CCDC9, ZNF503-AS2, ACBD4, NOL3, SHC1, CKS1B, NAGLU, TAGLN2, MIR4258, ETFB, RNU6-384P, TLE3, KIFC2, MRPS23,
ZFTRAF1, NRSN2, H4C1, KRT19, KRT15, TNFRSF12A, FOXH1, AMPD3, LINC01132, APOC3, SNORD3J, PIM1, TMEM107, PPP1R16A, WWC1, MIR5188, PDLIM1, ZMIZ1-AS1, FTH1, WBP2, P4HB, EMC9, PSME1, NR1D1, SNORD118,
CLDN6, CASC19, METTL27, RNF31, PPP1R15A, VEGFB, PSME2, VAMP2, YEATS4, C1orf116, ZMIZ1, MIR7703, TUBB4B, SLC39A4, ADM, CLDN4, SMAD7, KLF5, UBC, HSF4, H3C1, AGFG2, MIR6734, MIR4491, CDC20,
CXADR, PER1, BORCS6, GRB7, FITM1, PCYT2, NFYA, ELOVL1, EFNA3, U2AF2, APOA4, PRDX2, RAP2B, TYMP, ZNRF3, FLAD1, PFKFB2, CLDND2, LINC00880, BAD, DEPP1, RNU1-58P, MATCAP1, CD44-AS1, BHLHE40-AS1,
CIMAP1B, APOA1-AS, RN7SL734P, ADD3-AS1, MGST2, MIR4492, FOSL2, DSP, TRADD, EFNA4, SYTL2, IL17RE, H1-3, MIR6510, IER5L, FBXL8, ELF3-AS1, RN7SL688P, PLLP, LGALS8, SERPINE1, EFNA2, BHLHE40, ZNF703, SH3RF1,
SH3RF2, CEBPA, CEBPA-DT, RHPN2, RPS16, RNU6-927P, CCDC106, MTUS1, GPRC5C, TNFRSF1A, SUPT5H, DNAJC4, ERRFI1, CFL1, MIEN1, SOX9, PLEKHA4, THOC6, TGFBR2, TRIM7, EHD1, FOSL1, SCO2, APOA1, AJUBA,
PIM3, CPSF1, HSD17B1, HCFC1R1, PLA2G2E, RNU6-128P, RN7SL163P, FOXA3, TERC, HEXB, PYGO2, EEF1G, RN7SL391P, LAMA5, EGLN3-AS1, PTPN6, FAT1, MIR483, MIR8085, RNF43, NRL, ATP9A, RBCK1, H1-1, RNU7-1,
FPR1, RNA5SP383, DBP, ENC1, PRRT2, DCAF11, ELF3, LIF-AS1, LAMB1, MIR3175, SYMPK, PAGR1, TTC6, IGFL2-AS1, GRAMD1A, FOXA1, C12orf57, MIR192, SIRT7, CHD2, MIR194-2, GREP1, EXOC3L4, PRAG1, SLC37A4,
MAZ, LENEP, CAPN2, CDC42EP1, LINC01004, IRF9, TMEM51-AS2, MIR6747, CSNK1D, LASP1, FBXO31, PPP4C, MVP, SYS1, GPT, EZR, EXOC3L1, RNF185-AS1, MIR4728, LTBP4, MIR200CHG, MIR6821, RN7SL541P, JADE2, ANXA2,
IL17RC, ZNF581, LINC01843, RNA5SP448, TM7SF2, TLCD5, EZR-AS1, MMD, MIR200C, ZNHIT2, RPS25, MAFG, MILIP, ZNF580, NKG7, ID2-AS1, RIPOR3, NAA80, IGSF9, HYAL3, FPR3, MAGI1-IT1, MIR141, SBF2, ISG15,
ACOX1, ALDOA, MIR26B, TRAPPC4, TEN1-CDK3, TEN1, SCD, HES4, LINC01962, RELL1, ASPSCR1, KCNK4, LINC01605, KMT2E, MIR194-2HG, HM13-AS1, MAP1LC3B, ATP1B1, IGFL1, PNPLA2, GPATCH1, CHKA, IGF2-AS, KMT2E-AS1, AHNAK,
H4C6, SPATS2L, LINC01220, ID2, CRACR2B, MUS81, LYRM1, ACTRT3, DCUN1D3, ERI2, PDLIM2, TRPT1, PCDH1, TNS4, RNU6-882P, EPB41L1, C1GALT1, SYS1-DBNDD2, TMEM51, TMEM51-AS1, E2F4, LIF, SEMA3B, NUDT22, MIR6513,
CTDSP1, SEMA3B-AS1, AFF1, SPRED2, IGF2, MIR6872, IFRD2, CIMIP2A, MIR6883, TRIM41, RNU4-60P, MIR4638, PTMA, TPX2, TBX6, LINC01554, HNF4A-AS1, MRPL49, PLD1, HYAL1, MAF1, LRMDA, RNASEH2A, DAD1, C9orf50,
FAU, WDR74, RNU2-2, VAMP5, JAGN1, ITGA6, KLHDC7B, PLEKHG3, RPL18, MIR1288, CFAP45, CDK3, CYC1, GABARAP, MIR4259, MIR6737, LGALS8-AS1, SPHK2, SCARNA12, CEACAM16, CARD10, AP1S3, SNTB1, AURKB, H2AX,
BCAT2, LGALS3, RPS21, MYEOV, CCDC57, CHASERR, ETS2, PHF23, RNF181, ACTN4, GASAL1, HYAL2, TINAGL1, ELP5, CATSPERZ, MYOF, TMEM212, CTDNEP1, H2BC5, ARID3A, CA11, CREB3L4, C6orf132, VSIG10L, SNHG25,
SNORD104, SNORA50C, MYNN, ARMC7, LSMEM2, EPN1, HSP90AB1, SUPT4H1, CRTC2, SSNA1, MIR1244-1, TUT1, SLC33A2, CD151, AGRN, LINC02489, ID3, ADAM15, SLC39A1, ANAPC2, ZBTB7B, CFLAR, SHLD1, C8orf58, C9orf152,
TCEA2, SP3, GATA4, SFXN3, PDZD7, KRT80, SOX18, RNU5A-1, LINC01173, RNU6-317P, OLMALINC, HMBS, REC8, STUB1, COL4A2-AS1, CNOT8, FOXO3, PHB2, CYSTM1, TUSC2, JMJD8, EMG1, MIR6849, GNAT1, UNC13D,
H2BC4, GPAA1, MIR1234, H2AC6, MSL1, GLTPD2, SNORA24B, SAE1, ESRRA, ANXA3, WDR97, ZC3H4, VMO1, CREB3L1, SNORA52, JAG1, TRNP1, CCN2, POLR2E, TECR, JUN-DT, JUP, MIR3646, LINC01970, SHARPIN,
MGAT4B, JUN, H4C7, MIR3189, SQSTM1, CCDC117, SAP25, CXCL17, MIR6740, EHD4, LTBP3, BANF2, EHF, MIR6847, DUSP6, SNORD22, PLA2G4E-AS1, PBXIP1, YPEL3, ARHGEF12, H1-4, GDF15, LINC00677, SLC38A3, CITED2,
TNS3, KRT13, RRBP1, DVL2, TNFAIP2, SNORD30, POLD4, RNU6-880P, LINC00511, LINC02324, C2CD2L, FAXDC2, B3GNT9, USP39, KRTCAP2, RPL41, ARID1A, H3C7, PIDD1, EXOSC4, SH2D6, ZC3H10, RPLP2, RHBDL1, PACSIN3,
ESYT1, AP2S1, SNORD28, LBHD2, CAPG, STPG3, TRIM46, GPX4, ARHGAP45, SETD5, CNNM3, TMEM150A, LAMC1, SLC39A14, SNORD27, EXOSC7, TMEM72-AS1, DUSP1, RNU6-1248P, THUMPD3-AS1, PDGFB, ZDHHC3, MOGS, MIR639, RNU2-4P,
VILL, SNORD26, WDR24, H2BC9, DNAJB1, RNU6-456P, SNORD25, PKMYT1, JOSD1, SNHG1, NFIL3, BAMBI, YOD1, LINC00910, SLC3A2, RN7SL416P, RASSF4, SACK1E, STX5, PARP16, DIDO1, MIR6750, GID8, MIR6088, PLEC,
CTNND1, RN7SL718P, LRRC45, MALAT1, WBP1, LINC01730, COASY, LIFR, IGFBP1, ZNF395, CLCF1, SPTLC2, LINC02874, LINC00592, EPAS1, RN7SKP239, DCST1-AS1, SLC16A5, SERTAD1, RNU6-1093P, RN7SL304P, HYOU1, GPRC5A, RNPEPL1, VTN,
PA2G4, B4GALT1-AS1, SCARB1, MIR378H, B4GALT1, E2F1, CGN, CDC25B, INO80B-WBP1, CENPB, INO80B, RN7SL126P, IRF3, INF2, ABHD4, RN7SKP21, SNORA14A, ECH1, STPG3-AS1, CCDC85C, TMEM143, ANKMY1, LINC02038, LINC01303, TOB1,
BCL2L12, SYNGR4, VIL1, SERTAD3, ELMO3, GPT2, RNU7-45P, TRABD2A, BNIP5, MTA2, CENPX, BEST1, H4C8, TRAM2-AS1, DDX47, TLE1, TM4SF5, TRAM2, CNNM3-DT, SLC25A13, PRMT1, CRIP1, SOX12, FUT1, MRPL53,
FGF21, MBLAC1, LINC01770, RASSF1-AS1, JTB, GTPBP1, RN7SL636P, SLAMF9, ENTPD2, CCAR2, TENT5B, RHOT2, ZNRD2-DT, ZNRD2, MIR6124, CYP2S1, VWA1, SEBOX, TMEM278, LAMA5-AS1, ERN1, IRF2BPL, PLEKHG6, CARS2, GGCX,
VAMP8, PTMS, UQCRHL, PSMB6, INSIG2, USP3, ZNF487, SARM1, MIR548C, RN7SL2, MIR4647, ZNF48, TMSB10, TOB1-AS1, CANT1, RNU7-107P, PCDH7, NELFB, CABLES1, ING1, S100A16, CAPNS1, MIR1229, SMPDL3A, MIR3131,
SLC2A8, BICRA-AS1, MAT2A, DENND4B, FXYD4, MIR6751, CDCA3, USP5, BTBD18, LZTS2, ANKRD65, TEDC1, PRICKLE4, NOXO1, CBX8, GFER, VPS11, CACNG6, LINC00501, MYPOP, MIR939, LINC02905, ESRP2, ERBB3, NTRAS,
H3C10, H2AC13, ADORA2A-AS1, CRELD1, IER5, ZNF784, H2BC13, PHLDB3, TBL3, FBXL16, SPRY4-AS1, MLF2, APOA5, FAM89B, FOSB, LAMTOR4, TLCD3B, RNF19B, IHH, MIR4723, LRP5, SPRY4, QSOX1, ERCC1, GNB1,
H1-6, TAF6, UBE2H, H4C3, RNU6-497P, CNPY4, UPB1, MYL11, SLC26A9, SLCO4A1, CAP1, LGALS4, IZUMO1, NOTUM, RNU6-1137P, RASIP1, PTP4A1, RNU6-797P, TRIB1, FRMD8, CLDN7, RNU5B-1, MIR3188, MIR5787, GPATCH3,
JUND, TBC1D10B, NUDC, PCK2, GGT7, FGFRL1, WEE1, GNAI2, EEIG1, CDH24, VMA12, POLDIP2, LINC00324, RN7SKP180, RN7SKP237, KLF3-AS1, ERI1, RAB17, REPS1, LINC00543, MIR145, MAP3K8, SPEF1, PYCR1, RN7SL3,
S100P, APOLD1, S100A14, HSD17B14, H2BC10, TTC31, ATF7IP2, H3C8, H2AC14, MYADM, CCDC142, MELTF, PRKAA1, NEMF, IGSF23, FABP5, KLF3, PERM1, H2BC14, DPAGT1, MIR5010, MPL, MIR328, MYD88, ACSS2,
ACAA1, LINC02481, POLR2L, BICRA, BCOR, SLC35B2, AP5S1, S100A6, PPP1R14A, DHRS3, MIR6749, DGAT1, CSRP1, MLEC, HSPG2, FUT4, PIWIL4, MYO18A, CLIP2, ABHD14A-ACY1, MIR629, NPDC1, RNU7-55P, ATL2, TRIM65,
TSPAN4, COX4I2, ACY1, TPI1, NBEAL2, ABHD14B, TUFT1, GPN2, PCBP4, METRN, ATN1, RNU7-6P, MIR3139, MIR6827, SKIDA1, MLLT10, PRMT2IP, ETV4, MIR4309, ZNRF3-AS1, ZNF22, LINC02288, RASSF1, DPM2, COG1,
LINC01348, RNU6-347P, PPM1N, RNU6-532P, SH3D19, MYADML2, RNF151, CPSF4L, ZMYND10-AS1, DUSP28, CERS2, THAP11, MED24, EIF6, ABTB2, MIR1469, LTBR, NR0B2, LTC4S, IPO4, DDB2, PGC, SACK1C-AS1, RHOC, ARL4D,
LRIG1, SNORD96A, SYVN1, SCRT1, HFE, ARHGAP12, MIR1293, MIR6745, HAUS4, PLA2G15, TUBB3, SKIL, MIR143, ORMDL3, SLC17A9, ZNF22-AS1, GSN-AS1, MIR6773, MIR4707, MIR324, PLA2G2A, LINC01767, NT5C, RNU4ATAC15P, DACT2,
SEPTIN1, FAM135A, NR2F2-AS1, BCKDK, MIR191, MIR425, NDUFAF3, CAPZA2, MIR4710, S100A5, LINC01979, CBLC, ROM1, MLX, C20orf204, CD7, IDH1-AS1, MIR762, P3H4, VDAC2, SNORA78, BCL7C, SNORD95, MIR1199, FKBP10,
WDR90, COMTD1, SCN1B, NECAB3, TMC5, SNHG9, STK40, LRRC75A, ABHD14A, LDLR, ASAP2, RPS2, DALRD3, MIR5088, NUDT9, PDIK1L, ODC1, SIAH2, EHBP1L1, SMAD6, EML3, LINC02323, MIR4651, CD164, PKDCC,
MISP3, SLC7A7, CIDEC, MRPL52, RNU6-990P, PTTG1IP, LAG3, KIF22, MRGBP, RNU7-94P, SIAH2-AS1, NUTF2, MRPL20, PPP2R5A, MARCKS, PRSS23, H4C11, MICAL2, SHB, PTK6, SPAG4, CTF1, MIR935, RTN2, RNU4-10P,
HINT3, CDKN1B, SP5, LINC02332, H4C12, KHK, NDUFC2-KCTD14, CFAP65, ANTKMT, CP, F5, EEF2K, GAPLINC, BEST2, LINC01124, NR2F2, CPD, NDUFC2, ODAD1, CAPN8, LINC00974, SYNGR3, KAZALD1, FASN, SLC30A1,
NEIL2, MIR4754, SLC1A5, MUC1, PNKD, C19orf67, PLEKHH3, CRAT, RNU6-1067P, RPS5, ADGRF3, DENND1A, ANXA5, SAPCD2, ZNF575, PTPA, SYCE3, RAB13, AAMP, HNF4A, RN7SL657P, EMP3, TEAD4, FURIN, PHACTR2,
BIK, MIR554, CENPT, CASC3, SNORA80B, LRRC23, SACK1C, MMP24OS, AMN1, PCBP1-AS1, LRP11, SNORA64, CABLES2, HNF1A-AS1, LMCD1, ANXA9, ZNF775, RNY4P34, HM13, STXBP6, ETHE1, SREBF1, CILK1, LINC01762, FRS3,
NCAPH2, ZNFX1, C2orf68, TSPAN15, SNORD12C, ZFAS1, KISS1R, LMTK2, SRP9, OSM, PCBD1, INAFM1, SCNN1A, ARFGAP2, GLRX, CCDC12, BCL6, SLC52A2, DYNLT4, VKORC1, TRMT112, PRDX5, RN7SL251P, ZPR1, MIR4729,
WDR6, NTN5, ZNF217, HES7, SLC25A45, GSDMB, CATSPERQ, PSD, SLC25A25-AS1, SNORA10, PYGB, MIR4519, ISG20L2, SNX33, CDX2, LSM10, BTBD19, GADD45A, ACSL3, S100A1, METTL25B, MIR762HG, LINC00970, CNN3, HOXB3,
LINC01133, HOXB6, PDGFA, RTKN, SNORD12B, TLE4, MYL6B, S100A3, PKM, SAMD1, TACR2, FBXO9, SCYL1, SLC26A1, EML2, IMP3, PPFIA3, PLK3, MYLK-AS1, MIR4292, SOCS3, CSRNP1, PGAP3, LMF2, SNORD12,
ZNF704, MIR4658, PPP1R13L, PACSIN2, AGAP3, NARF, DHDH, C19orf73, LINC02901, RDH5, MGAT1, SWSAP1, POLR1G, RNA5SP192, HNF1A, OSGEP, APEX1, POLR2I, DLG4, MIR33B, RNU6-487P, SPAG9, OGFR, S100A4, TCF7L2,
RPL23, MELTF-AS1, ATP13A3-DT, TMUB1, CDK2, ARRB1, MIR6777, TM9SF1, HACD2, CUEDC2, ASXL1, GIPR, DCST1, PIEZO1, DCST2, PIP5KL1, RN7SL836P, MIR92B, TOB2, HMOX1, CREB3L3, LPIN2, C1QTNF1, TUBG2, PMEL,
TOMM6, CRIP2, GAB1, EML2-AS1, CAMK2N1, ADGRG6, GASK1B, PRCC, SNORA70, RNU6-835P, FZD5, H3C11, TPM4, PYY, C14orf93, OGFR-AS1, MRPL24, H2BC15, NAGS, BAZ2A, RAB5B, GALC, H4C13, RBBP8NL, MLXIPL,
RECQL4, SPACA4, ATP5PD, FOXN3-AS1, THRA, SLC29A1, GUCA1A, MIR642A, GRHL2, LCN15, TSSK4, AMOTL2, PLEKHN1, BCYRN1, SOX13, ABHD6, LMNA, SNORD17, ANKRD23, FLNB-AS1, LINC02413, LRRC14, DNASE1L3, CALML6, ANKRD39,
POLR1D, FABP7, H2AC15, SULT2B1, CHMP4A, TBCB, FASTK, INPP1, H1-5, MGME1, SECTM1, MARK4, GEMIN7, LNX2, SNORD59A, SNX5, RAPGEF5, MIR330, MIR3127, FBXL15, MAMSTR, CALM2, PFN1, EMILIN1, RPL13A,
FSTL3, CAPN10-DT
